# choroid plexus epithelial cell

Organism: Danio rerio
Source: Alliance of Genome Resources curated wild-type expression
Aspect: zebrafish anatomy

Specialized ependymal cell that produces the cerebrospinal fluid from the blood and secretes it into the lumen of the brain and spinal chord.

Genes expressed here (1):
- slc16a2 (solute carrier family 16 member 2): (Larval:Protruding-mouth, RNA in situ) PMID:24877564; (Hatching:Long-pec, RNA in situ) PMID:24877564

Identifier: ZFA:0009304
Synonyms: choroid plexus epithelial cells
Parent terms: is a ependymal cell; part of choroid plexus
